# rhou

Organism: Homo sapiens
Source: Harmonizome dataset GeneRIF Biological Term Annotations
Set type: biological term
Association: gene-biological term associations from literature-supported statements describing functions of genes
Measurement: association by literature curation

ras homolog family member U. This gene encodes a member of the Rho family of GTPases. This protein can activate PAK1 and JNK1, and can induce filopodium formation and stress fiber dissolution. It may also mediate the effects of WNT1 signaling in the regulation of cell morphology, cytoskeletal organization, and cell proliferation. A non-coding transcript variant of this gene results from naturally occurring read-through transcription between this locus and the neighboring DUSP5P (dual specificity phosphatase 5 pseudogene) locus.[provided by RefSeq, Mar 2011] (NCBI Entrez Gene Database, 58480)

Genes (5):
- EGFR (epidermal growth factor receptor)
- GRB2 (growth factor receptor bound protein 2)
- NOTCH1 (notch receptor 1)
- RHOU (ras homolog family member U)
- WNT9A (Wnt family member 9A)
